# essential tremor

Organism: Homo sapiens
Source: Harmonizome dataset GAD Gene-Disease Associations
Set type: disease
Association: gene-disease associations curated from genetic association studies
Measurement: genetic association by data aggregation from genome-wide association and other genetic association studies

A movement disorder that causes involuntary tremors, especially in the hands. It occurs alone without other neurological signs and symptoms. (Human Disease Ontology, DOID_4990)

Genes (13):
- FMR1 (fragile X messenger ribonucleoprotein 1)
- DRD3 (dopamine receptor D3)
- CYP2C9 (cytochrome P450 family 2 subfamily C member 9)
- ALAD (aminolevulinate dehydratase)
- ETM2 (essential tremor 2)
- MTHFR (methylenetetrahydrofolate reductase)
- LRRK2 (leucine rich repeat kinase 2)
- CYP2C8 (cytochrome P450 family 2 subfamily C member 8)
- ADH1B (alcohol dehydrogenase 1B (class I), beta polypeptide)
- SCN8A (sodium voltage-gated channel alpha subunit 8)
- APOB (apolipoprotein B)
- GSTP1 (glutathione S-transferase pi 1)
- LINGO1 (leucine rich repeat and Ig domain containing 1)
